Organism: Drosophila melanogaster
Source: FlyBase gene groups

Members (11):
CD98hc, Mal-A1, Mal-A2, Mal-A3, Mal-A4, Mal-A5, Mal-A6, Mal-A7, Mal-A8, Mal-B1, Mal-B2

Gene group: Slc3 family of heteromeric amino acid transporters ancillary subunits (SLC3)
Identifier: FBgg0000664
Parent terms: subgroup of Transmembrane carrier proteins (SLC)
